Organism: Homo sapiens
Source: ChEA3 tissue library, ovary
Content: genes co-expressed with the factor in samples of this tissue

Co-expressed genes (300):
ACTRT2, RP11-118D22.3, RP11-553L6.3, RPL5P16, RPS3AP34, PUDPP3, GS1-383H3.6, RP4-673D20.6, CHCHD3P2, HNRNPA3P3, CTC-534B23.1, ARPC3P1, AP003385.2, MARK2P17, RSU1P3, SOCS5P5, TSEN15P2, PRG2, HNRNPA1P61, HMGB3P6, TNFRSF17, HMGB3P26, SMIM35, SPDYE18, TUBB8,
MTND1P16, MTCO1P14, SEPTIN7P3, C1QBPP1, RPS15AP18, CFAP144P1, AK4P6, GU182343.1, AIRE, RPL23AP91, RP11-707M1.7, NDUFB4P9, IQCC, RP11-568G20.2, TRBV12-2, RP11-383F6.1, RP11-54F2.1, AC133551.1, SHLD2P3, CTSE, RP11-791G16.4, RP11-218E15.1, SETP10, PRKY, OR56A1,
CIMIP5, CDC42P5, TUBA5P, OR2A14, TP53TG3F, PVALB, ZNF402P, AC073052.1, TPM4P1, KRT17P7, NPM1P39, RPS18P13, SNRPEP9, KRT18P12, MRPL58, RP11-461G12.2, CYTIP, BCL6B, RPL7P21, VEGFD, RPS27P20, RP11-95M15.2, RP11-263K4.1, EFCAB7, OR5BJ1P,
HOXC9, RP11-570G20.1, CAPS2, RPS3AP40, SIX3, RP11-407P15.1, H1-9P, AC009022.1, RP11-1H8.6, RP11-236F9.2, AIMP1P1, SYDE2, AKR1C5P, MTCO1P15, BRDT, TTC3P1, HSPD1P10, RTL1, RP4-592A1.2, FRG1DP, ANGPT4, RPL17P33, TCEAL6, RP11-557J10.3, TVP23CP1,
ASTL, TUBBP1, RPL9P30, AMER2, RP11-172F4.2, GUSBP3, RP6-22P16.1, RP3-469D22.1, ADAM20P2, AADACL4, RP1-27O5.3, TRPC5, RP11-318G8.2, CH17-385C13.2, CYP4V2, NIP7P3, RP11-129H15.4, AC009950.1, CLEC19A, PCDHB7, RP11-619A10.1, FLT3LG, KCNA7, AC009506.2, YPEL1,
KMO, PRDX3P1, RCC2P4, PRELID1P3, CCDC159, RP11-210N13.1, ZSWIM3, RANP8, FRMPD4, KRT8P48, HLA-DRB7, RAC1P3, PCDHGB8P, AC073055.2, DNAL4, CTC-539A10.7, ZFP64, SLC46A2, TPT1P2, ZNF471, IDH3A, CYP3A43, AC130360.7, AP000619.5, CTC-487M23.8,
NDNF, GABARAPL3, TFAP2D, FAM161A, ST13P15, BORCS7, RP11-644F5.15, RP11-149F8.3, DASS-23B5.1, CYP27C1, SACK1C, TAF1L, CLEC1A, RP11-310N16.1, H3P16, SEMA3F, AP000705.8, RP11-409K20.7, RP11-181D18.4, SWSAP1, RPS3AP35, SMCO2, RP11-345I18.4, MRPL37P1, TMEM200C,
TSPYL6, CH17-60O17.11, IGHVII-44-2D, MMACHC, GOLGA8O, CH17-264B6.3, REDIC1, DCAF4L1, TDRD6, RPL31P11, SCYL3, OR7E28P, AP1AR, RP11-382B18.3, OPALIN, ENDOU, RP11-624J6.2, PM20D1, SYF2, RP11-40B20.1, ABTB3, SAMTOR, AL592183.1, CNNM2, AC124312.1,
DHX29, GRM6, RP11-820K3.3, MTCO1P1, NANOG, AC025750.5, RARG, PAX2, IGFL4, KCNMB1, ITGAD, CDK12, ATAD5, MRPS18AP1, RP11-58A17.2, C3orf62, ANKRD62P1, RP11-15J10.8, OR10J8P, RP11-468H14.1, BORCS5, BCL6, HIPK1, CLEC4C, IGKV1OR9-2,
ZNF277, RP11-467J12.2, CAGE1, YBX1P1, RP11-15B24.5, DIPK1B, SGK1, C1orf115, PFKFB2, SCO1, ZNF765, RP4-800G7.2, GCM1, RP11-576C12.1, CATSPERH, GTF2IP7, NOCT, CFAP73, RP5-1099C19.2, RP11-350J20.9, REX1BD, FAM221B, TRMT10B, RP11-295P9.2, CDSN,
HMGN2P46, SMG9, SVOPL, OR7E59P, DDX43P1, RP11-848G14.5, ASB14, RPS20P4, CEP76, KLRG1, ZNF510, BSND, RP11-506H20.2, RP11-446E9.1, MORN1, UGT1A11P, CCDC192, PLA2G5, CHMP3, REN, AP000347.2, TSPEAR, ZNF782, ATE1OSP, MRPS17P1,
RP11-475E11.2, KRT8P49, PMS2P10, TMEM239, BX004987.1, CES3, APOBEC3C, RP11-119F7.3, ZNF789, DRC11, C9orf72, MEGF10, AKR1B1P7, DDX3P1, RP11-308D16.2, PTGR2, BEND2, AC012066.1, UBXN1, RP11-286N22.8, WWOX, CLEC4A, TAS2R30, SENP6, ETFBKMT

Transcription factor: POU5F1B (POU class 5 homeobox 1B)
